Organism: Mus musculus
Source: Gene Ontology annotations
Aspect: biological process
Evidence codes: IDA direct assay; IMP mutant phenotype

Genes annotated directly (3):
- Hoxa5 (homeobox A5): acts upstream of or within, IMP (results in development of bronchiole epithelium) PMID:9441679
- Itgb6 (integrin beta 6): acts upstream of or within, IDA PMID:12634787; IMP PMID:12634787
- Tcf21 (transcription factor 21): acts upstream of or within, IMP PMID:10572052

Further genes annotated to more specific terms (1):
- Fgf10 (fibroblast growth factor 10)

GO term: bronchiole development
The biological process whose specific outcome is the progression of a bronchiole from an initial condition to its mature state. This process begins with the formation of the bronchiole and ends with the mature structure. A bronchiole is the first airway branch that no longer contains cartilage; it is a branch of the bronchi.
Identifier: GO:0060435
Parent terms: is a respiratory tube development; part of lung development
Child terms with annotated genes: bronchiole morphogenesis (1)
